Organism: Mus musculus
Source: MSigDB 2026.2.Mm, GO biological process

Members (7):
Cacnb4, Mcrs1, Nmd3, Npm1, Pinx1, Sigmar1, Tert

Gene set: GOBP_POSITIVE_REGULATION_OF_PROTEIN_LOCALIZATION_TO_NUCLEOLUS
positive regulation of protein localization to nucleolus
Exact source: GO:1904751
